tRNA aminoacylation
Mus musculus, Gene Ontology annotations

The chemical reactions and pathways by which the various amino acids become bonded to their corresponding tRNAs. The most common route for synthesis of aminoacyl tRNA is by the formation of an ester bond between the 3'-hydroxyl group of the most 3' adenosine of the tRNA and the alpha carboxylic acid group of an amino acid, usually catalyzed by the cognate aminoacyl-tRNA ligase. A given aminoacyl-tRNA ligase aminoacylates all species of an isoaccepting group of tRNA molecules.

Identifier: GO:0043039
Synonyms: aminoacyl-tRNA biosynthesis; aminoacyl-tRNA biosynthetic process; tRNA charging
Parent terms: is a tRNA metabolic process; is a amino acid activation
Child terms with annotated genes: tRNA aminoacylation for protein translation (41); glutaminyl-tRNAGln biosynthesis via transamidation (3)
Aspect: biological process
Evidence codes: IEA electronic annotation; ISO sequence orthology

Genes annotated directly (2):
- Dars2 (aspartyl-tRNA synthetase 2 (mitochondrial)): involved in, IEA; ISO
- Yars2 (tyrosyl-tRNA synthetase 2 (mitochondrial)): involved in, IEA; ISO

Genes annotated directly: involved in, IEA (11):
Aars1, Aars2, Aarsd1, Ears2, Eprs1, Fars2, Farsa, Qars1, Tars1, Tars2, Tars3

Further genes annotated to more specific terms (31):
- Sars2 (seryl-aminoacyl-tRNA synthetase 2)
- Mars1 (methionine-tRNA synthetase 1)
- Rars2 (arginyl-tRNA synthetase 2, mitochondrial)
- Gatb (glutamyl-tRNA amidotransferase subunit B)
- Cars2 (cysteinyl-tRNA synthetase 2, mitochondrial)
- Lrrc47 (leucine rich repeat containing 47)
- Iars2 (isoleucine-tRNA synthetase 2, mitochondrial)
- Dalrd3 (DALR anticodon binding domain containing 3)
- Nars1 (asparaginyl-tRNA synthetase 1)
- Wars2 (tryptophanyl tRNA synthetase 2 (mitochondrial))
- Cars1 (cysteinyl-tRNA synthetase 1)
- Vars2 (valyl-tRNA synthetase 2, mitochondrial)
- Yars1 (tyrosyl-tRNA synthetase 1)
- Pars2 (prolyl-tRNA synthetase (mitochondrial)(putative))
- Gatc (glutamyl-tRNA amidotransferase subunit C)
- Wars1 (tryptophanyl-tRNA synthetase1)
- Dars1 (aspartyl-tRNA synthetase 1)
- Qrsl1 (glutaminyl-tRNA synthase (glutamine-hydrolyzing)-like 1)
- Farsb (phenylalanyl-tRNA synthetase, beta subunit)
- Rars1 (arginyl-tRNA synthetase 1)
- Vars1 (valyl-tRNA synthetase 1)
- Sars1 (seryl-tRNA synthetase 1)
- Mars2 (methionine-tRNA synthetase 2 (mitochondrial))
- Gars1 (glycyl-tRNA synthetase 1)
- Lars1 (leucyl-tRNA synthetase 1)
- Hars1 (histidyl-tRNA synthetase 1)
- Lars2 (leucyl-tRNA synthetase, mitochondrial)
- Hars2 (histidyl-tRNA synthetase 2)
- Nars2 (asparaginyl-tRNA synthetase 2 (mitochondrial)(putative))
- Kars1 (lysyl-tRNA synthetase 1)
- Iars1 (isoleucyl-tRNA synthetase 1)
